Organism: Sus scrofa
Source: Gene Ontology annotations
Aspect: molecular function
Evidence codes: IEA electronic annotation

Genes annotated directly (2):
- FOXP3 (forkhead box P3): enables, IEA
- GATA6 (GATA binding protein 6): enables, IEA

GO term: NFAT protein binding
Binding to NFAT (nuclear factor of activated T cells) proteins, a family of transcription factors. NFAT proteins have crucial roles in the development and function of the immune system.
Identifier: GO:0051525
Synonyms: NFAT binding; nuclear factor of activated T cell protein binding
Parent terms: is a RNA polymerase II-specific DNA-binding transcription factor binding
